Organism: Arabidopsis thaliana
Source: Gene Ontology annotations
Aspect: biological process
Evidence codes: IMP mutant phenotype

Genes annotated directly (1):
- AT1G50890 (ARM repeat superfamily protein): acts upstream of or within, IMP PMID:36243013

GO term: halotropism
A sodium-specific negative tropism that is crucial for surviving and thriving under high salinity.
Identifier: GO:0170002
Synonyms: root halotropism
Parent terms: is a tropism
